NSMR(WBbt:0004446)
Caenorhabditis elegans, WormEnrichr library Anatomic Associations WormBase 2018

Set type: genes associated with an anatomical structure

Genes (50):
- aho-3 (Alpha/beta hydrolase domain-containing protein aho-3)
- bas-1 (Aromatic-L-amino-acid decarboxylase)
- cat-1 (Major facilitator superfamily (MFS) profile domain-containing protein)
- cat-4 (GTP cyclohydrolase 1)
- ced-3 (Cell death protein 3 subunit p17)
- ceh-2 (Homeobox protein ceh-2)
- ceh-34 (Homeobox protein ceh-34)
- dkf-1 (Serine/threonine-protein kinase dkf-1)
- dkf-2 (Serine/threonine-protein kinase dkf-2)
- dop-3 (Dopamine receptor 3)
- eat-4 (Major facilitator superfamily (MFS) profile domain-containing protein;putative vesicular glutamate transporter eat-4)
- flp-4 (FMRF-Like Peptide)
- goa-1 (Guanine nucleotide-binding protein G(o) subunit alpha)
- gpla-1 (Bursicon)
- hst-3.1 (Sulfotransferase domain-containing protein)
- ins-1 (Insulin-like peptide INSL5)
- mgl-1 (G-protein coupled receptors family 3 profile domain-containing protein;putative metabotropic glutamate receptor mgl-1)
- mgl-2 (G-protein coupled receptors family 3 profile domain-containing protein)
- mgl-3 (G-protein coupled receptors family 3 profile domain-containing protein)
- mig-10 (Abnormal cell migration protein 10)
- mod-5 (Transporter)
- mpz-1 (PDZ domain-containing protein)
- ncam-1 (NCAM (neural cell adhesion molecule) homolog)
- nlp-13 (Neuropeptide-Like Protein)
- nlp-18 (Neuropeptide-Like Protein)
- nlp-19 (Neuropeptide-Like Protein)
- nlp-3 (Neuropeptide-Like Protein)
- npr-6 (G-protein coupled receptors family 1 profile domain-containing protein)
- ntc-1 (Nematocin)
- pfk-1.1 (ATP-dependent 6-phosphofructokinase 1)
- plr-1 (putative E3 ubiquitin-protein ligase plr-1)
- ptps-1 (Putative 6-pyruvoyl tetrahydrobiopterin synthase)
- qdpr-1 (Dihydropteridine reductase)
- rig-3 (Neuronal immunoglobulin domain-containing protein rig-3)
- rig-6 (Contactin rig-6)
- scd-2 (ALK tyrosine kinase receptor homolog scd-2)
- ser-2 (G-protein coupled receptors family 1 profile domain-containing protein;Tyramine receptor Ser-2)
- ser-4 (G-protein coupled receptors family 1 profile domain-containing protein)
- spp-12 (Saposin B-type domain-containing protein)
- srab-4 (Serpentine Receptor, class AB (Class A-like))
- tbx-2 (T-box protein 2)
- tph-1 (Biopterin-dependent aromatic amino acid hydroxylase family profile domain-containing protein)
- tsp-17 (Tetraspanin-17)
- ttx-3 (LIM/homeobox protein ttx-3)
- twk-46 (Two pore potassium channel protein sup-9)
- tyra-2 (Tyramine receptor tyra-2)
- unc-103 (Cyclic nucleotide-binding domain-containing protein;Potassium voltage-gated channel unc-103)
- unc-47 (Vesicular GABA transporter)
- unc-86 (Transcription factor unc-86)
- unc-9 (Innexin;Innexin unc-9)
